microRNA set: NONMMUG010734
Species: Mus musculus
Database: miEAA, NPInter mature

microRNAs (13):
- mmu-miR-136-5p
- mmu-miR-6410
- mmu-miR-708-5p
- mmu-miR-320-3p
- mmu-miR-381-3p
- mmu-miR-202-5p
- mmu-miR-6361
- mmu-miR-590-5p
- mmu-miR-542-3p
- mmu-miR-181a-5p
- mmu-miR-335-5p
- mmu-miR-539-3p
- mmu-miR-6240
